Organism: Homo sapiens
Source: Enrichr library Tissue Protein Expression from ProteomicsDB
Set type: proteins with high abundance in a cell line or tissue by mass spectrometry
Resource: https://www.proteomicsdb.org/

Genes (301):
ABCC1, ACTL8, ACVR2A, ADA, ADCK5, ADTRP, AGPAT2, AGPAT3, ALG1, ALG12, ALG2, AMPD1, ANAPC7, ANP32D, ANXA2P2, AP1G2, AP5B1, APOBEC3C, ARL4D, ARMC3, ASB8, ATAD3B, ATM, ATP6V1C2, AURKB,
AZI2, B9D2, BBS2, BMP10, BMPR2, BRD3, BTBD19, BTN2A2, C15orf61, C1QTNF4, C3P1, C8orf76, CA7, CARD19, CASTOR3P, CATR1, CCDC154, CCNB1IP1, CCNQ, CDCA8, CDK6, CDR2, CDS1, CDYL2, CENPP,
CENPW, CEP164, CFAP90, CFAP92, CHCHD6, CHD1L, CIBAR2, CLEC12B, CLRN2, CNOT1, CORIN, COX6A2, CPEB1, CPLX3, CXCR5, DDIT3, DERL2, DLC1, DOLK, DPPA3, DSE, DYNC2H1, DYNLL2, E2F3, EGR4,
EID2, EIF2B5, EPHA4, EPHA7, EPHB3, ERAP2, ERCC6L2-AS1, ESPNL, ETV5, FAR1, FASTKD3, FASTKD5, FER1L6-AS2, FGF11, FGF19, FGFR2, FGFR3, FOXO6, FYN, G6PC3, GATA5, GBP6, GDA, GJB5, GJB7,
GLT8D1, GPAA1, GRID2IP, GRK3, GSC2, GUCY2F, GUSBP1, HACD2, HARBI1, HERC2P3, HLA-B, HLA-G, HLF, HMCN1, HOXA2, HSDL1, IGHV4OR15-8, IKBKE, IL1RAPL2, IL31, IL33R, IL9R, INCENP, INSIG1, INTS11,
INTS7, INVS, IPO13, IRX6, ITCH, ITGA10, ITGAD, ITM2B, JAG2, JAGN1, JPH4, KCMF1, KIF13B, KLF11, KLHL20, KPNA5, KRT13, KRT15, KRT35, KRTCAP2, LAG3, LAMB3, LAMC2, LAS1L, LCK,
LINC00208, LINC03040, LINC03042, LOXL4, LPCAT1, LRFN5, LRP1, LRRC38, LRRC41, MAB21L3, MAGEA6, MAGEB17, MAGEB6, MAGEE2, MAP1A, MAP3K11, MAP4K2, MAPKAP1, MBOAT1, MDK, MED1, MELK, MKX, MLST8, MMP14,
MNAT1, MRPL36, MSMO1, MTX3, NACA4P, NCAPD3, NCAPG2, NCBP1, NCLN, NDC80, NDUFA8, NECAB2, NHSL2, NIBAN3, NLRC5, NLRP6, NPAS1, NPSR1, NR4A1, NTN3, NUP85, OPN3, OR14J1, OR4K17, OR51Q1,
OR5AC2, ORC3, OSBPL8, OTUD4, P3H3, PAGE5, PCDHB13, PCDHGA4, PCM1, PDZD9, PEX13, PGAP4, PIP5K1B, PLCG2, PMPCB, PNPLA3, PORCN, PPP3R2, PPP6R2, PRAMEF1, PRKD2, PRM2, PTAR1, PTPRQ, RANBP6,
RARB, RBFOX1, RGL2, RICTOR, RIMBP3, RNF187, RORC, RPS27, RPTOR, SAMD9, SAXO1, SAXO4, SCD, SEC16A, SERPINA10, SERTAD4, SHC2, SHPRH, SIGLEC12, SLC15A4, SLC1A3, SLC25A19, SLC25A37, SLC25A40, SLC35E1,
SLC39A12, SLC44A3, SLC71A2, SMAGP, SMG1, SNAI3, SPATA12, SRP68, SUN2, SYNE2, SYVN1, TBC1D29P, TEC, TESK2, TFB1M, TGFBR2, THBD, TMCC3, TMEM147, TMEM161A, TMEM165, TMEM183BP, TMEM95, TMTC4, TOR4A,
TRIM29, TSPAN10, TSPO, TTC32, TTL, TYW2, UBAC2, UBE2W, UGT2B11, UNC93B1, URB1, UTP20, VAV2, VMP1, YIF1B, YTHDF2, ZDHHC13, ZFHX3, ZMAT5, ZNF324B, ZNF362, ZNF709, ZNF737, ZNF776, ZSCAN4,
ZSWIM5

Gene set: UT-SCC-24A cell
